PRRX2 (paired related homeobox 2)
Homo sapiens, ChEA3 tissue library, endocrine glands

Content: genes co-expressed with the factor in samples of this tissue

Co-expressed genes (300):
CNPY3, CYSRT1, LRRC46, DBNDD1, B4GAT1, RLN2, RAC1, TMEM109, CFAP410, C10orf95, SEC11A, C22orf46P, COXFA4L2, CTXN1, CYP2S1, SYNGR4, LRRC15, CD248, HORMAD2, TNNI3K, TP73, PRG4, DRGX, GNMT, HMGA1P3,
RP11-1072N2.2, HNRNPA3P12, AC098831.4, PCDHB17P, GARIN1B, OR8B6P, RP11-560B16.5, NOTCH3, OR13C3, HERC2P7, RPS24P17, SPO11, RPS3AP1, MTMR8, RP11-123M21.2, RP11-366M4.17, CYGB, OR3A1, RP11-138H8.4, RPL12P34, PAX3, RP13-580B18.2, PCDHB5, SLC8A3, FHP1,
ENSAP1, CCL17, OR8B7P, RP3-514P16.1, RP11-467L19.8, GABARAPL3, COMP, C3orf18, CXorf58, CREB3, RAMP2, RP11-603B24.1, CFAP210, ACTG1P19, LSR, RPL23AP62, DDX50P2, TAFA3, RANP4, DDX50, SMC1B, RPS15AP12, DNMT3L, HSPD1P11, RUNX3,
RP11-295H24.3, RP5-1107A17.2, DRC7, AL592183.1, SLC6A20, CCDC92, PHLDA3, MACROH2A2, RPL23AP28, RP11-65N13.6, DNAJC5G, DLX3, MGAT4EP, RP11-266L9.1, SPATA22, TEN1, PCDHB18P, FAUP2, RP3-399J4.2, TPI1P1, MDFI, REG3A, ENTPD2, C1QTNF5, RP11-6B6.3,
HOXD10, RPSAP18, RP11-277P12.6, RP11-129B9.1, TCP11, PALM, S100A5, CKLF-CMTM1, FMNL1, SIGIRR, NPM1P35, CH17-5A7.1, KRT19, POLL, CDC42EP5, MMP24OS, KRT17, RAD51AP2, RPS24P13, GNL1, CHI3L2, OR51E1, NFKBIL1, GNB2, KDELR1,
KLK5, RAB25, TPPP3, TRIM16, GJB3, PXDNL, AGTRAP, NEIL2, AIP, KCNK15, C3orf36, BCAT2, AC108039.1, TFEB, CCR6, CYLC2, HS1BP3, APLNR, ETV4, AC012314.1, AC012314.2, AC012314.3, AC012314.4, AC012314.5, AC012314.6,
FH, PPDPF, TTC9, AADAT, RSPO4, ANP32BP3, CLDN9, AGPAT2, PAGE2B, RPS4XP9, RP11-149F8.3, RP11-257K9.8, EGLN3, PDLIM4, TNFSF12, S100A6, RP11-349N19.2, FAM89B, SUGT1P2, F8A1, RBM8B, RPL6P25, CST6, TPM3P9, TRDJ2,
LAMB4, EEFSEC, EIF5B, RP11-307L3.2, CD207, ZDHHC22, RP11-567M21.3, STK11, ACSM6, CNN1, LINGO1, AC115617.2, PSMC1P5, TMEM39A, CLIP3, FOXS1, CITED4, NHERF2, SHC1P2, MXRA8, EFHD1, AP1M2, CAPNS1, SHKBP1, PPP1R1B,
SLC22A3, ALOX15B, NENF, SYCE1L, COX4I2, TMEM98, TMEM238, ZNF524, AL928654.7, RP11-216M21.4, RP11-1212A22.4, ZBTB42, LAD1, LOC401913, MPND, SVOP, SCGB3A1, REEP1, IGFBP6, CHMP4B, HEBP2, AEBP1, RCN3, HCN4, RAB11B,
UBTFL9, AC008686.1, RP11-177B4.1, HORMAD1, NAPRT, FZD10, PRSS8, BACH2, MUC1, TIMP1, BEST2, CACNG2, PPP1R11, RASD2, PRKCSH, H2AC1, POLR3H, B3GALT6, RNF135, PTPA, APOBEC3G, UBE2QL1, FAAP20, MCTS2, HRAS,
ANKRD65, VAMP8, CRIP2, TNIP2, SLC9A3, AXDND1, TMC4, PRAME, EFEMP2, RPL23AP24, INO80B-WBP1, PHYHD1, SFRP2, DDAH2, AL360294.1, FBXL16, REN, DNAJC21, MIR1915HG, KLK11, NES, PTMS, TRIR, CST5, LCN6,
CST1, ITGB4, ZNF354C, FKBP8, CENPB, FBXO45, NAALADL1, FHIT, TERB1, CPTP, PRKAR1B, ERP27, CRYGN, LUZP4, TEN1-CDK3, ZNF865, ARHGAP42P5, DLX1, SPINT1, KLK7, TBX6, CAPN1, TMPRSS6, SERPINA1, IRX2-DT
